# SKMEL3

Organism: Homo sapiens
Source: Harmonizome dataset CCLE Cell Line Gene Expression Profiles
Set type: cell line
Association: gene-cell line associations by differential expression of gene across cell lines
Measurement: gene expression by microarray

High expression (487):
TRIM63, AP5Z1, DEFB126, H1-9P, ZNF197, RTF2, TGFBRAP1, TNFRSF14, PLCG1, RANBP10, PHACTR1, ATP6V1F, TMED3, TBC1D20, UNC45A, GLMP, LINC00597, CTSA, IL17D, SEMA6A, SLC35B4, UBAP1L, OCA2, MRPL44, FAH,
BCAN, LGI3, LOC340357, CCL18, IDH3B, BIN3, MGC16025, SFTPC, UFSP1, FBXO22, NRSN2, CDS2, APOLD1, DDB2, PAX3, ZNHIT1, RAB32, CLN8, TBC1D16, SLC45A2, TIGAR, BEST1, PHPT1, TCFL5, DDX56,
CAPN3, OR2J2, SSU72, CLCN7, PRKCD, CRYAB, ATP7A, HEXB, PAX1, CYP2U1, GPAT4, OSTM1, SRA1, KLHL7, ACOT8, DIPK1C, SLAMF9, TOMM7, SLC31A1, ABCB5, SLC5A4, CCDC43, MUC7, FYCO1, ATP6V0C,
SASH1, SNX8, SLC19A2, SLC38A7, CYP27A1, UCN2, CASQ2, GZF1, SLC26A4, AMBN, HOXB13, CA14, LOC100505564, MRPS11, LOC100505592, RNF25, CDK5, SCAND2P, LINS1, KBTBD2, PANK2, UQCC5, FASTKD5, LINC00518, PLTP,
DCT, FBXO44, METTL23, IDH3A, HYKK, TEX264, IFNA6, TEX41, SLC66A1, MRPL35, FIS1, FLACC1, PCYT2, RNF148, ATP6V0E1, KAT2B, SLC39A12, TBC1D7, FAHD2A, SNCA, VMA12, GPR143, HERC2, LINC02693, WDR91,
ITPKB, ZNF557, LINC00520, NDUFAF5, KCNJ13, ATP6V0D1, SKIC8, VPS11, ATOH8, GSS, TANGO2, DSTYK, PCDHB6, HUS1, AADAT, RENBP, VPS41, KAT14, SLC4A2, AAR2, ATOX1, ECM1, DUSP15, STXBP1, RALY,
RAB24, TSPAN10, PMEL, TIMM10B, AP5S1, TRAK2, CIT, FMN1, MYO5A, TP53INP2, FASTK, ACP5, GLA, RP9, ABHD10, LOC401320, M6PR, PLEKHB2, IWS1, TFPT, SGSH, WDR73, MMP8, MCF2, KRTAP7-1,
CRTAP, MAD1L1, GPNMB, DLGAP4, MLANA, NEURL2, FBXW11, ALKBH4, ZFYVE16, MRPL32, LOC285000, AMMECR1L, RGS12, TTC1, GPR19, FNDC10, SLC11A2, FASTKD4, C9orf43, RAB38, ZBTB37, PLP1, LOC388780, OXNAD1, ZSWIM1,
TOLLIP, PLOD3, PARVB, HEXA, CTNS, MRPS33, ZGPAT, ZNF343, UCK1, B4GALT7, CTSK, MGAT1, SAMM50, WDFY1, KRT27, GSTO1, MCOLN1, AUP1, MAP3K11, PSMA7, MIMS2, FRMD7, MITF, CHRM1, QPCT,
ZCCHC9, ZNF697, KRABD3, TPCN2, NELFCD, CERT1, GYPC, PACSIN2, SLC25A13, SYT14, MRPS7, ATP6V1B2, ELSPBP1, PLXNC1, RAB1A, PLXNB3, MICAL1, TDRD7, NAGK, MLIP, ILKAP, SCARB1, LSMEM1, SYS1, NR4A3,
SPEF1, PMP2, ITGA7, PANK3, MPV17, TMEM140, LOC728024, TP53RK, IGSF11, OMG, VPS16, NARS2, LZTS1, ABL2, FGFBP2, ATP6V0A1, HSF4, YKT6, NHSL1, ALLC, ATP6V1C1, DUSP3, SOX10, DEXI, PSEN2,
FASTKD2, AGBL5, SNX12, MOCS3, RFC2, MTMR10, CTSF, CABLES1, FITM2, LAMA1, RNF114, CHCHD6, CC2D2A, SPTA1, NOP56, ALX1, PTPN1, TEAD1, ICOS, MMP17, CCDC140, ASAH1, MAFF, ORAI1, RAB27A,
TRIM51, DDX25, COMMD9, SLC37A2, GAS2L3, SETDB2, ZNF800, DYNLRB1, AFAP1L1, GK, LINC00473, ANKRD39, RAB5C, LSM11, FKBP15, PCDHA3, PRR7, TIRAP, SCAND1, CDK2, ATP6V1E1, NANP, ZNF106, HYCC1, GNPTG,
FMC1, SGCD, DDRGK1, GRM1, ASPA, SLC25A11, NUDT1, IGSF5, PI15, ZNF749, ABCB4, RPA4, BCAP29, RAP1GAP, OR7D2, RINT1, TYR, NSUN5, EDNRB, YAE1, MRPL46, SNPH, LRGUK, NYAP1, ELMO2,
ABCG5, ABHD12, CEP250, ZMYND8, SHC4, MRPS26, CFAP61, ATP6V1G1, DYNLL2, RP9P, BAIAP2L2, ADRM1, PINX1, ENTHD1, CHCHD3, ABCD1, FAM229B, LYSET, GPR161, RRP7A, SLC67A1-AS, GM2A, MC1R, RNF144A, MKKS,
CNPY2, PRMT7, GSTK1, COPS6, ITPA, BRAT1, FAM167B, SZRD1, SCO2, GGT7, VAT1, ZNF394, KLHL21, CBLN4, HOXD-AS2, PSMG3, ZSCAN20, ENTPD6, SLC23A2, MBL2, ETS1, GNAS, KCNA2, DSN1, RFTN2,
KCNIP3, MAPRE1, NAPA, NPL, CD63, LRRIQ3, SLC7A6OS, MALSU1, NXT1, CPB2, SIRPA, ROPN1, NAGPA, CTLA4, CREM, POLE4, TACO1, MYO10, ZNF354C, MTG2, TRPV2, BBS5, CDK5RAP1, AGAP3, AP1S1,
HMGXB3, ARFGAP1, PCDHB8, SFXN1, CC2D1B, VPS18, MAFB, SLC35F6, HADHA, RDH12, ZNF677, CHCHD2, EPDR1, RHAG, AK1, SLC1A4, HOXD13, CYB561A3, TMEM138, ST3GAL4, LINC01588, LONP2, TGDS, SRRM3, BBS4,
SLITRK2, VAX2, TMEM230, ESS2, ARFGEF2, IFT56, GMPPB, INPP4B, DEF8, TIMM50, VPS26C, BCL2A1, PLEKHO2, MRM2, LOC100506827, LOC257396, MRPL27, CBX8, FAAP20, PHF7, PHF23, PLSCR1, GMPR, ARMCX1, UAP1L1,
RFT1, BRI3, SH3TC2, PLB1, TAMALIN, RNF145, FNIP2, SDHB, RNF130, PCDHB16, EXOSC10, MREG

Low expression (267):
WDR87, AMZ2, WFDC10B, PRKAR1A, ZCCHC7, ZRANB3, MCU, CFAP70, FBXL20, LOC339166, ENOX2, SIRT1, MAB21L1, CPO, PDILT, LDLR, MAN2B2, CHRNG, PNP, TBC1D22A, FTO, PLXNA3, ZRANB1, CCDC198, CCNY,
ZSCAN12, GOLM2, CCR3, OR10A5, NT5C2, RPL32P3, AKAP14, SLC2A12, KCNJ9, ELP4, UBR2, APOA2, ARMC2, IL1RAPL2, CMIP, LOC100499489, BTAF1, CHCT1, DPEP2, UBQLN2, GHRH, RBM43, PSMD7, MIA2, CLEC16A,
EML5, CYP4A11, C17orf75, FGF8, ARHGAP23, EEF1AKMT2, PRDX1, SUSD1, UBE2D1, ITGAM, CEP68, CFDP1, R3HDML, LOC100130691, MFAP5, TRAPPC9, WWOX, SNX6, GPR84, LOC100499194, LINC01551, NOXRED1, UBAP1, C1RL, CAMK1,
AKR1A1, R3HDM2, SYCP2L, TMEM242, NDRG4, NPY2R, ADGRF5, BICRAL, HNRNPD, PPP1R13L, CAMKMT, SLC38A1, GMDS, RNF38, AFM, NOVA2, ANAPC16, PARG, KRTAP3-1, BEST4, SUPT3H, PSME3IP1, TRPC2, RETNLB, BTBD8,
CXCR5, CSH1, XIRP2, WIPI1, MARCHF5, VTI1A, PREX2, TBCK, TLK1, TRIM8, MZF1, H3-4, TAC4, C5AR1, LDHAL6A, LARGE2, ANXA7, HGFAC, CEACAM8, LAMB2P1, IGLL3P, NPY4R, TOR3A, P4HTM, ADA2,
CSTPP1, ATMIN, SHOC2, LOC154872, IDE, EEFSEC, MBTPS1, BCCIP, CCDC102B, CORIN, LOC100507391, ACY3, CD33, PTPRE, B3GNT6, TDP2, HMGN4, DDX50, TSPYL1, NBEAL2, PPA1, KLC2, AUH, GFAP, OOSP2,
GARIN5A, CALHM3, ARF2P, SYNE4, TIAL1, ZFP42, SLC20A2, DRC9, SDR16C5, CAMSAP3, TMEM170A, LOC728730, HUWE1, GFOD3P, ZXDB, TUBA4A, KDM4C, LOC90246, DCAF12, TMPRSS11B, ITIH1, MARCHF1, TTLL2, TAAR9, GNA14,
LOC100288637, SYT16, NPAS4, FAM120C, ZNF251, VIL1, TTC17, KRT36, TMEM252, KDM4B, DNAAF2, IL9, ACTL6A, UPF2, DAOA-AS1, PIPOX, LOC100506974, IFNLR1, SLCO2A1, CCAR1, EXD3, CTAGE11P, LOC100505658, CCDC6, PGRMC2,
RTN3, MIER1, PCP4, WAC, FAM135A, CMTR2, HDHD3, ADK, SCFD1, NAT8B, KHDC1L, ARL3, LYZL6, LUZP2, VEZT, SLC2A1, ATP11C, DCAF10, PSG5, ZBTB22, RASL12, MAP3K4, KDM3B, LEMD1, PSTPIP1,
SLC9C2, CIMAP2, SPIDR, CDH13, CDC50B, SPMIP8, MYOZ3, ABI1, PACS2, RANBP6, ARB2A, KTN1, RNF139, C4orf36, TAS2R1, CYP4Z2P, RPS6KA3, LYRM1, OXTR, RGS5, LOC151760, ZNF770, C1QC, ZNF585B, LINC00309,
HRH4, ZP2, DLG1, PP2D1, ACSBG2, CECR3, CLYBL, AHI1-DT, TRAV10, HEATR1, FMR1, CDH10, MEX3C, TRERF1, NETO1, GRM5, SIPA1L3
